# cataract 40

Organism: Rattus norvegicus
Source: Alliance of Genome Resources disease annotations
Evidence codes: IEA electronic annotation

A cataract that has material basis in mutation in the NHS gene on chromosome Xp22.

Associated genes (1):
- Nhs (NHS actin remodeling regulator): implicated via orthology, IEA based on NHS (Hsa)

Identifier: DOID:0110272
Synonyms: CATARACT 40 WITH OR WITHOUT MICROCORNEA; cataract 40, X-linked; Cataract, total congenital with posterior sutural opacities in Heterozygotes; CCT; congenital cataract with microcornea or slight microphthalmia; CTRCT40
Parent terms: is a X-linked monogenic disease; is a microphthalmia; is a cataract
